ERG (ETS transcription factor ERG) (part 3 of 5)
Homo sapiens, TFLink, small- and large-scale evidence

Targets, continued:
IQCH, IQCK, IQCN, IQGAP1, IQGAP2, IQGAP3, IQSEC1, IQSEC2, IQSEC3, IQUB, IRAG1, IRAG2, IRAK1, IRAK1BP1, IRAK2, IRAK3, IRAK4, IREB2, IRF1, IRF2, IRF2BP1, IRF2BP2, IRF2BPL, IRF3, IRF4,
IRF5, IRF6, IRF7, IRF8, IRF9, IRGM, IRGQ, IRS1, IRS2, IRS4, IRX1, IRX2, IRX2-DT, IRX3, IRX4, IRX5, IRX6, ISCA1, ISCA2, ISCU, ISG15, ISG20, ISG20L2, ISL1, ISL2,
ISLR, ISLR2, ISM1, ISM2, ISOC1, ISOC2, IST1, ISX, ISY1, ISYNA1, ITCH, ITFG1, ITFG2, ITGA1, ITGA10, ITGA11, ITGA2, ITGA2B, ITGA3, ITGA4, ITGA5, ITGA6, ITGA7, ITGA8, ITGA9,
ITGAD, ITGAE, ITGAL, ITGAM, ITGAV, ITGAX, ITGB1, ITGB1BP1, ITGB1BP2, ITGB2, ITGB3, ITGB3BP, ITGB4, ITGB5, ITGB6, ITGB7, ITGB8, ITGBL1, ITIH1, ITIH2, ITIH3, ITIH4, ITIH5, ITIH6, ITK,
ITLN1, ITLN2, ITM2A, ITM2B, ITM2C, ITPA, ITPK1, ITPKA, ITPKB, ITPKC, ITPR1, ITPR2, ITPR3, ITPRID1, ITPRID2, ITPRIP, ITPRIPL1, ITPRIPL2, ITSN1, ITSN2, IVD, IVL, IVNS1ABP, IWS1, IZUMO1,
IZUMO1R, IZUMO2, IZUMO4, JADE1, JADE2, JADE3, JAG1, JAG2, JAGN1, JAK1, JAK2, JAK3, JAKMIP1, JAKMIP2, JAKMIP3, JAM2, JAM3, JAML, JARID2, JAZF1, JCAD, JDP2, JHY, JKAMP, JMJD1C,
JMJD4, JMJD6, JMJD7, JMJD8, JMY, JOSD1, JOSD2, JPH1, JPH2, JPH3, JPH4, JPT1, JPT2, JRK, JRKL, JSRP1, JTB, JUN, JUNB, JUND, JUP, KALRN, KANK1, KANK2, KANK3,
KANK4, KANSL1, KANSL1L, KANSL2, KANSL3, KANTR, KARS1, KASH5, KAT14, KAT2A, KAT2B, KAT5, KAT6A, KAT6B, KAT7, KAT8, KATNA1, KATNAL1, KATNAL2, KATNB1, KATNBL1, KATNIP, KAZALD1, KAZN, KBTBD11,
KBTBD12, KBTBD13, KBTBD2, KBTBD3, KBTBD4, KBTBD6, KBTBD7, KBTBD8, KCMF1, KCNA1, KCNA10, KCNA2, KCNA3, KCNA4, KCNA5, KCNA6, KCNA7, KCNAB1, KCNAB2, KCNAB3, KCNB1, KCNB2, KCNC1, KCNC2, KCNC3,
KCNC4, KCND1, KCND2, KCND3, KCNE1, KCNE2, KCNE3, KCNE4, KCNE5, KCNF1, KCNG1, KCNG2, KCNG3, KCNG4, KCNH1, KCNH2, KCNH3, KCNH4, KCNH5, KCNH6, KCNH7, KCNH8, KCNIP1, KCNIP2, KCNIP3,
KCNIP4, KCNJ1, KCNJ10, KCNJ11, KCNJ12, KCNJ14, KCNJ15, KCNJ16, KCNJ2, KCNJ3, KCNJ4, KCNJ5, KCNJ5-AS1, KCNJ6, KCNJ8, KCNJ9, KCNK1, KCNK10, KCNK12, KCNK13, KCNK15, KCNK16, KCNK17, KCNK18, KCNK2,
KCNK3, KCNK4, KCNK5, KCNK6, KCNK7, KCNK9, KCNMA1, KCNMB2, KCNMB3, KCNMB4, KCNN1, KCNN2, KCNN3, KCNN4, KCNQ1, KCNQ2, KCNQ3, KCNQ4, KCNQ5, KCNS1, KCNS2, KCNS3, KCNT1, KCNT2, KCNU1,
KCNV1, KCP, KCTD1, KCTD10, KCTD11, KCTD12, KCTD13, KCTD14, KCTD15, KCTD16, KCTD17, KCTD18, KCTD19, KCTD2, KCTD20, KCTD21, KCTD3, KCTD4, KCTD5, KCTD6, KCTD7, KCTD8, KCTD9, KDELR1, KDELR2,
KDELR3, KDF1, KDM1A, KDM1B, KDM2A, KDM2B, KDM3A, KDM3B, KDM4A, KDM4B, KDM4C, KDM4D, KDM5A, KDM5B, KDM5C, KDM5D, KDM6A, KDM6B, KDM7A, KDM8, KDR, KDSR, KEAP1, KEL, KGD4,
KHDC1, KHDC3L, KHDC4, KHDRBS1, KHDRBS2, KHDRBS3, KHK, KHNYN, KHSRP, KIAA0040, KIAA0232, KIAA0319, KIAA0319L, KIAA0408, KIAA0513, KIAA0586, KIAA0753, KIAA0825, KIAA0930, KIAA1143, KIAA1191, KIAA1210, KIAA1217, KIAA1328, KIAA1549,
KIAA1549L, KIAA1586, KIAA1614, KIAA1671, KIAA1755, KIAA1958, KIAA2012, KIAA2013, KICS2, KIDINS220, KIF11, KIF12, KIF13A, KIF13B, KIF14, KIF15, KIF16B, KIF17, KIF18A, KIF18B, KIF19, KIF1A, KIF1B, KIF1C, KIF20A,
KIF20B, KIF21A, KIF21B, KIF22, KIF23, KIF24, KIF25, KIF26A, KIF26B, KIF27, KIF2A, KIF2B, KIF2C, KIF3A, KIF3B, KIF3C, KIF4A, KIF4B, KIF5A, KIF5B, KIF5C, KIF6, KIF7, KIF9, KIFAP3,
KIFBP, KIFC1, KIFC2, KIFC3, KIN, KIR2DL4, KIR3DL1, KIR3DL3, KIR3DX1, KIRREL1, KIRREL2, KIRREL3, KISS1, KISS1R, KIT, KITLG, KIZ, KL, KLC1, KLC2, KLC3, KLC4, KLF10, KLF11, KLF13,
KLF14, KLF15, KLF16, KLF17, KLF2, KLF3, KLF4, KLF5, KLF6, KLF7, KLF8, KLHDC1, KLHDC10, KLHDC2, KLHDC3, KLHDC4, KLHDC7A, KLHDC7B, KLHDC8A, KLHDC8B, KLHDC9, KLHL10, KLHL11, KLHL12, KLHL13,
KLHL14, KLHL17, KLHL18, KLHL2, KLHL20, KLHL21, KLHL22, KLHL23, KLHL24, KLHL25, KLHL26, KLHL27, KLHL28, KLHL29, KLHL3, KLHL30, KLHL31, KLHL32, KLHL33, KLHL34, KLHL35, KLHL36, KLHL4, KLHL40, KLHL41,
KLHL42, KLHL5, KLHL6, KLHL7, KLHL8, KLHL9, KLK1, KLK10, KLK11, KLK12, KLK13, KLK14, KLK15, KLK2, KLK3, KLK4, KLK5, KLK6, KLK7, KLK8, KLK9, KLKB1, KLLN, KLRC1, KLRC2,
KLRC3, KLRC4, KLRC4-KLRK1, KLRD1, KLRF2, KLRG1, KLRG2, KLRK1, KMO, KMT2A, KMT2B, KMT2C, KMT2D, KMT2E, KMT5A, KMT5B, KMT5C, KNCN, KNDC1, KNL1, KNOP1, KNSTRN, KNTC1, KPLCE, KPNA1,
KPNA2, KPNA3, KPNA4, KPNA5, KPNA6, KPNA7, KPNB1, KPRP, KPTN, KRABD1, KRABD2, KRABD3, KRABD4, KRABD5, KRAS, KRCC1, KREMEN1, KREMEN2, KRI1, KRIT1, KRR1, KRT1, KRT10, KRT10-AS1, KRT12,
KRT13, KRT15, KRT16, KRT17, KRT18, KRT19, KRT2, KRT222, KRT23, KRT24, KRT25, KRT3, KRT31, KRT32, KRT36, KRT38, KRT39, KRT4, KRT5, KRT6B, KRT7, KRT72, KRT73, KRT76, KRT77,
KRT78, KRT79, KRT8, KRT80, KRT81, KRT82, KRT83, KRT84, KRT85, KRT86, KRT9, KRTAP1-3, KRTAP10-1, KRTAP10-10, KRTAP10-11, KRTAP10-12, KRTAP10-2, KRTAP10-3, KRTAP10-4, KRTAP10-5, KRTAP10-6, KRTAP10-7, KRTAP10-8, KRTAP10-9, KRTAP12-1,
KRTAP12-2, KRTAP12-3, KRTAP13-1, KRTAP13-2, KRTAP13-3, KRTAP16-1, KRTAP17-1, KRTAP19-1, KRTAP19-3, KRTAP19-5, KRTAP19-7, KRTAP2-3, KRTAP2-4, KRTAP20-2, KRTAP20-3, KRTAP20-4, KRTAP22-2, KRTAP23-1, KRTAP24-1, KRTAP27-1, KRTAP3-1, KRTAP3-3, KRTAP4-1, KRTAP4-12, KRTAP4-3,
KRTAP4-4, KRTAP4-8, KRTAP5-10, KRTAP5-11, KRTAP5-5, KRTAP5-6, KRTAP9-1, KRTAP9-6, KRTAP9-8, KRTCAP2, KRTCAP3, KRTDAP, KSR1, KSR2, KTI12, KTN1, KXD1, KY, KYAT1, KYAT3, L1CAM, L2HGDH, L3HYPDH, L3MBTL1, L3MBTL2,
L3MBTL3, L3MBTL4, LACC1, LACTB, LACTB2, LACTBL1, LAD1, LAG3, LAGE3, LAIR1, LAIR2, LALBA, LAMA1, LAMA2, LAMA3, LAMA4, LAMA5, LAMB1, LAMB2, LAMB3, LAMB4, LAMC1, LAMC2, LAMC3, LAMP1,
LAMP2, LAMP3, LAMTOR1, LAMTOR2, LAMTOR3, LAMTOR4, LAMTOR5, LANCL1, LANCL2, LANCL3, LAP3, LAPTM4A, LAPTM4B, LAPTM5, LARGE1, LARGE2, LARP1, LARP1B, LARP4, LARP4B, LARP6, LARP7, LARS1, LARS2, LAS1L,
LASP1, LAT, LAT2, LATS1, LATS2, LAX1, LAYN, LBH, LBHD1, LBHD2, LBP, LBR, LBX1, LBX2, LCA5, LCA5L, LCAT, LCE1A, LCE1D, LCE1F, LCE2A, LCE3A, LCE3D, LCE3E, LCE4A,
LCK, LCLAT1, LCMT1, LCMT2, LCN10, LCN12, LCN15, LCN2, LCN6, LCN8, LCN9, LCNL1, LCOR, LCORL, LCP1, LCP2, LCT, LCTL, LDAF1, LDAH, LDB1, LDB2, LDB3, LDHA, LDHAL6A,
LDHAL6B, LDHB, LDHC, LDHD, LDLR, LDLRAD1, LDLRAD2, LDLRAD3, LDLRAD4, LDLRAP1, LDOC1, LEAP2, LEF1, LEFTY1, LEFTY2, LEKR1, LEMD1, LEMD2, LEMD3, LENEP, LENG1, LENG8, LEO1, LEP, LEPR,
LEPROT, LEPROTL1, LETM1, LETM2, LETMD1, LFNG, LGALS1, LGALS12, LGALS13, LGALS2, LGALS3, LGALS3BP, LGALS4, LGALS7, LGALS8, LGALS9, LGALS9B, LGALS9C, LGALSL, LGI1, LGI2, LGI3, LGI4, LGMN, LGR4,
LGR5, LGR6, LHB, LHCGR, LHFPL1, LHFPL2, LHFPL3, LHFPL4, LHFPL5, LHFPL6, LHFPL7, LHPP, LHX1, LHX2, LHX3, LHX4, LHX5, LHX6, LHX8, LHX9, LIAS, LIAT1, LIF, LIFR, LIG1,
LIG3, LIG4, LILRA1, LILRA2, LILRA4, LILRA5, LILRA6, LILRB1, LILRB2, LILRB3, LILRB4, LILRB5, LIM2, LIMA1, LIMCH1, LIMD1, LIMD2, LIME1, LIMK1, LIMK2, LIMS1, LIMS2, LIN28A, LIN28B, LIN37,
LIN52, LIN54, LIN7A, LIN7B, LIN7C, LIN9, LINC02693, LINC02694, LINC02881, LINC02898, LINC02961, LINC03040, LINC03042, LINGO1, LINGO2, LINS1, LIPA, LIPC, LIPE, LIPG, LIPH, LIPM, LIPN, LIPT1, LIPT2,
LITAF, LITAFD, LIX1, LIX1L, LKAAEAR1, LLGL1, LLGL2, LLPH, LMAN1, LMAN1L, LMAN2, LMAN2L, LMBR1, LMBR1L, LMBRD1, LMBRD2, LMCD1, LMF1, LMF2, LMLN, LMNA, LMNB1, LMNB2, LMNTD1, LMNTD2,
LMO1, LMO2, LMO3, LMO4, LMO7, LMOD1, LMOD3, LMTK1, LMTK2, LMTK3, LMX1A, LMX1B, LNP1, LNPEP, LNPK, LNX1, LNX2, LOC100505841, LOC101059915, LOC102723971, LOC102724159, LOC102724594, LOC112694756, LOC114841037, LOC400499,
LOC440313, LOC441493, LOC645967, LOC730098, LONP1, LONP2, LONRF1, LONRF2, LONRF3, LORICRIN, LOX, LOXHD1, LOXL1, LOXL2, LOXL3, LOXL4, LPAR1, LPAR2, LPAR3, LPAR5, LPAR6, LPCAT1, LPCAT2, LPCAT3, LPCAT4,
LPGAT1, LPIN1, LPIN2, LPIN3, LPL, LPO, LPP, LPXN, LRAT, LRATD1, LRATD2, LRBA, LRCH1, LRCH2, LRCH3, LRCH4, LRCOL1, LRFN1, LRFN2, LRFN3, LRFN4, LRFN5, LRG1, LRGUK, LRIF1,
LRIG1, LRIG2, LRIG3, LRIT1, LRIT3, LRMDA, LRP1, LRP10, LRP11, LRP12, LRP1B, LRP2, LRP2BP, LRP3, LRP4, LRP5, LRP5L, LRP6, LRP8, LRPAP1, LRPPRC, LRR1, LRRC1, LRRC10B, LRRC14,
LRRC14B, LRRC15, LRRC17, LRRC2, LRRC20, LRRC23, LRRC24, LRRC25, LRRC26, LRRC27, LRRC28, LRRC3, LRRC31, LRRC32, LRRC34, LRRC36, LRRC37A3, LRRC37B, LRRC38, LRRC3B, LRRC3C, LRRC4, LRRC40, LRRC41, LRRC42,
LRRC43, LRRC45, LRRC46, LRRC47, LRRC49, LRRC4B, LRRC4C, LRRC52, LRRC55, LRRC56, LRRC57, LRRC58, LRRC59, LRRC61, LRRC63, LRRC69, LRRC7, LRRC70, LRRC71, LRRC72, LRRC73, LRRC74B, LRRC75A, LRRC75B, LRRC8A,
LRRC8B, LRRC8C, LRRC8D, LRRC8E, LRRC9, LRRCC1, LRRD1, LRRFIP1, LRRFIP2, LRRIQ1, LRRIQ3, LRRIQ4, LRRK1, LRRK2, LRRN1, LRRN2, LRRN3, LRRN4, LRRTM2, LRRTM3, LRSAM1, LRTM1, LRTM2, LRTOMT, LRWD1,
LSAMP, LSG1, LSM1, LSM10, LSM11, LSM12, LSM14A, LSM14B, LSM2, LSM3, LSM4, LSM5, LSM6, LSM7, LSM8, LSMEM1, LSP1, LSR, LSS, LST1, LTA, LTA4H, LTAP1, LTB, LTB4R,
LTB4R2, LTBP1, LTBP2, LTBP3, LTBP4, LTBR, LTC4S, LTF, LTK, LTN1, LTO1, LTV1, LUC7L, LUC7L2, LUC7L3, LUM, LURAP1, LURAP1L, LUZP1, LUZP2, LVRN, LXN, LY6D, LY6E, LY6G5C,
LY6G6E, LY6G6F, LY6H, LY6K, LY6L, LY75, LY86, LY9, LY96, LYAR, LYG2, LYL1, LYN, LYNX1, LYPD1, LYPD2, LYPD3, LYPD4, LYPD5, LYPD6, LYPD6B, LYPD8, LYPLA1, LYPLA2, LYPLAL1,
LYRM1, LYRM2, LYRM4, LYRM7, LYRM9, LYSET, LYSMD1, LYSMD2, LYSMD3, LYSMD4, LYST, LYVE1, LYZ, LYZL4, LYZL6, LZIC, LZTFL1, LZTR1, LZTS1, LZTS2, LZTS3, M1AP, M6PR, MAB21L1, MAB21L2,
MAB21L3, MAB21L4, MACC1, MACF1, MACIR, MACO1, MACROD1, MACROD2, MACROH2A1, MACROH2A2, MAD1L1, MAD2L1, MAD2L1BP, MAD2L2, MADCAM1, MADD, MAEA, MAEL, MAF, MAF1, MAFA, MAFB, MAFF, MAFG, MAFK,
MAG, MAGEA1, MAGEA12, MAGEA8, MAGEB1, MAGEB10, MAGEB16, MAGEB2, MAGEC1, MAGED1, MAGED2, MAGEF1, MAGEH1, MAGEL2, MAGI1, MAGI2, MAGI3, MAGIX, MAGOH, MAGOHB, MAGT1, MAIP1, MAJIN, MAK, MAK16,
MAL, MAL2, MALL, MALRD1, MALSU1, MALT1, MAMDC4, MAML1, MAML2, MAML3, MAMLD1, MAMSTR, MAN1A1, MAN1A2, MAN1B1, MAN1C1, MAN2A1, MAN2A2, MAN2B1, MAN2B2, MAN2C1, MANBA, MANBAL, MANEA, MANEAL,
MANF, MANSC1, MANSC4, MAOA, MAOB, MAP1A, MAP1B, MAP1LC3A, MAP1LC3B, MAP1LC3B2, MAP1S, MAP2, MAP2K1, MAP2K2, MAP2K3, MAP2K4, MAP2K5, MAP2K6, MAP2K7, MAP3K1, MAP3K10, MAP3K11, MAP3K12, MAP3K13, MAP3K14,
MAP3K15, MAP3K19, MAP3K2, MAP3K20, MAP3K21, MAP3K3, MAP3K4, MAP3K5, MAP3K6, MAP3K7, MAP3K7CL, MAP3K8, MAP3K9, MAP4, MAP4K1, MAP4K2, MAP4K3, MAP4K4, MAP4K5, MAP6, MAP6D1, MAP7, MAP7D1, MAP7D2, MAP7D3,
MAP9, MAPDA, MAPK1, MAPK10, MAPK11, MAPK12, MAPK13, MAPK14, MAPK15, MAPK1IP1L, MAPK3, MAPK4, MAPK6, MAPK7, MAPK8, MAPK8IP1, MAPK8IP2, MAPK8IP3, MAPK9, MAPKAP1, MAPKAPK2, MAPKAPK3, MAPKAPK5, MAPKBP1, MAPRE1,
MAPRE2, MAPRE3, MAPT, MARCHF1, MARCHF10, MARCHF11, MARCHF2, MARCHF3, MARCHF4, MARCHF5, MARCHF6, MARCHF7, MARCHF8, MARCHF9, MARCKS, MARCKSL1, MARCO, MARF1, MARK1, MARK2, MARK3, MARK4, MARS1, MARS2, MARVELD1,
MARVELD2, MARVELD3, MASP1, MASP2, MAST1, MAST2, MAST3, MAST4, MASTL, MAT1A, MAT2A, MAT2B, MATCAP1, MATCAP2, MATK, MATN1, MATN2, MATN3, MATN4, MATR3, MAU2, MAVS, MAX, MAZ, MB,
MB21D2, MBD1, MBD2, MBD3, MBD3L1, MBD4, MBD5, MBD6, MBIP, MBLAC1, MBLAC2, MBNL1, MBNL2, MBNL3, MBOAT1, MBOAT2, MBOAT4, MBOAT7, MBP, MBTD1, MBTPS1, MBTPS2, MC1R, MC3R, MC5R,
MCAM, MCAT, MCC, MCCC1, MCCC2, MCEE, MCEMP1, MCF2, MCF2L, MCF2L2, MCFD2, MCHR1, MCIDAS, MCL1, MCM10, MCM2, MCM3, MCM3AP, MCM4, MCM5, MCM6, MCM7, MCM8, MCM9, MCMBP,
MCMDC2, MCOLN1, MCOLN2, MCOLN3, MCPH1, MCRIP1, MCRIP2, MCRS1, MCTP1, MCTP2, MCTS1, MCU, MCUB, MCUR1, MDC1, MDFI, MDFIC, MDGA1, MDGA2, MDH1, MDH1B, MDH2, MDK, MDM2, MDM4,
MDN1, MDP1, MDS2, ME1, ME2, ME3, MEA1, MEAF6, MEAK7, MECOM, MECP2, MECR, MED1, MED10, MED11, MED12, MED12L, MED13, MED13L, MED14, MED15, MED16, MED17, MED18, MED19,
MED20, MED21, MED22, MED23, MED24, MED25, MED26, MED27, MED28, MED29, MED30, MED31, MED4, MED6, MED7, MED8, MED9, MEDAG, MEF2A, MEF2B, MEF2C, MEF2D, MEFV, MEGF10, MEGF11,
MEGF6, MEGF8, MEGF9, MEI1, MEIG1, MEIKIN, MEIOB, MEIOC, MEIOSIN, MEIS1, MEIS2, MEIS3, MELK, MELTF, MEMO1, MEN1, MEOX1, MEOX2, MEPCE, MERTK, MESD, MESP1, MESP2, MEST, MET,
METAP1, METAP1D, METAP2, METRN, METRNL, METTL1, METTL13, METTL14, METTL15, METTL16, METTL17, METTL18, METTL21A, METTL21C, METTL22, METTL23, METTL24, METTL25, METTL25B, METTL26, METTL27, METTL2A, METTL2B, METTL3, METTL4,
METTL5, METTL6, METTL8, METTL9, MEX3A, MEX3B, MEX3C, MEX3D, MFAP1, MFAP2, MFAP3, MFAP3L, MFAP4, MFF, MFGE8, MFHAS1, MFN1, MFN2, MFNG, MFRP, MFSD1, MFSD11, MFSD12, MFSD2A, MFSD2B,
MFSD6, MFSD6L, MFSD8, MGA, MGAM, MGAM2, MGARP, MGAT1, MGAT2, MGAT3, MGAT4A, MGAT4B, MGAT4C, MGAT4D, MGAT5, MGAT5B, MGLL, MGME1, MGMT, MGP, MGRN1, MGST1, MGST2, MGST3, MIA,
MIA2, MIA3, MIB1, MIB2, MICAL1, MICAL2, MICAL3, MICALL1, MICALL2, MICB, MICOS10, MICOS10-NBL1, MICOS13, MICU1, MICU2, MICU3, MID1, MID1IP1, MID2, MIDEAS, MIDN, MIEF1, MIEF2, MIEN1, MIER1,
MIER2, MIER3, MIF, MIF4GD, MIGA1, MIGA2, MIIP, MILR1, MIMS1, MIMS2, MINAR1, MINAR2, MINDY1, MINDY2, MINDY3, MINDY4, MINDY4B, MINK1, MINPP1, MIOS, MIOX, MIP, MIPEP, MIPOL1, MIR1915HG,
MIR9-1HG, MIS12, MIS18A, MIS18BP1, MISFA, MISO1, MISP, MISP3, MITD1, MITF, MIX23, MIXL1, MKI67, MKKS, MKLN1, MKNK1, MKNK2, MKRN1, MKRN2, MKRN2OS, MKRN3, MKS1, MKX, MLC1, MLEC,
MLF1, MLF2, MLH1, MLH3, MLIP, MLKL, MLLT1, MLLT10, MLLT11, MLLT3, MLLT6, MLN, MLNR, MLPH, MLST8, MLX, MLXIP, MLXIPL, MLYCD, MMAA, MMAB, MMACHC, MMADHC, MMD, MMD2,
MME, MMEL1, MMGT1, MMP1, MMP10, MMP11, MMP12, MMP13, MMP14, MMP15, MMP16, MMP17, MMP19, MMP2, MMP20, MMP21, MMP23B, MMP24, MMP24OS, MMP25, MMP26, MMP28, MMP3, MMP7, MMP9,
MMRN1, MMRN2, MMS19, MMS22L, MMUT, MN1, MNAT1, MND1, MNDA, MNMIP1, MNS1, MNT, MNX1, MOAP1, MOB1A, MOB1B, MOB2, MOB3A, MOB3B, MOB3C, MOB4, MOBP, MOCOS, MOCS1, MOCS2,
MOCS3, MOG, MOGAT1, MOGAT2, MOGAT3, MOGS, MOK, MON1A, MON1B, MON2, MORC1, MORC2, MORC3, MORC4, MORF4L1, MORF4L2, MORN1, MORN2, MORN3, MORN4, MORN5, MOS, MOSMO, MOSPD1, MOSPD2,
MOSPD3, MOV10, MOV10L1, MOXD1, MPC1, MPC1L, MPC2, MPDU1, MPDZ, MPEG1, MPG, MPHOSPH10, MPHOSPH6, MPHOSPH8, MPHOSPH9, MPI, MPIG6B, MPL, MPLKIP, MPND, MPO, MPP1, MPP2, MPP3, MPP4,
MPP7, MPPE1, MPPED1, MPPED2, MPRIP, MPST, MPV17, MPV17L, MPV17L2, MPZ, MPZL1, MPZL2, MPZL3, MR1, MRAP, MRAP2, MRAS, MRC2, MRE11, MREG, MRFAP1, MRFAP1L1, MRGBP, MRGPRD, MRGPRE,
MRGPRF, MRGPRG, MRGPRX2, MRGPRX3, MRI1, MRLN, MRM1, MRM2, MRM3, MRNIP, MRO, MROH1, MROH2A, MROH2B, MROH5, MROH6, MROH7, MROH8, MROH9, MRPL1, MRPL10, MRPL11, MRPL12, MRPL13, MRPL14,
MRPL15, MRPL16, MRPL17, MRPL18, MRPL19, MRPL2, MRPL20, MRPL21, MRPL22, MRPL23, MRPL24, MRPL27, MRPL28, MRPL3, MRPL30, MRPL32, MRPL33, MRPL34, MRPL35, MRPL36, MRPL37, MRPL38, MRPL39, MRPL4, MRPL40,
MRPL41, MRPL42, MRPL43, MRPL44, MRPL45, MRPL46, MRPL47, MRPL48, MRPL49, MRPL50, MRPL51, MRPL52, MRPL53, MRPL54, MRPL55, MRPL57, MRPL58, MRPL9, MRPS10, MRPS11, MRPS12, MRPS14, MRPS15, MRPS16, MRPS17,
MRPS18A, MRPS18B, MRPS18C, MRPS2, MRPS21, MRPS22, MRPS23, MRPS24, MRPS25, MRPS26, MRPS27, MRPS28, MRPS30, MRPS31, MRPS33, MRPS34, MRPS35, MRPS5, MRPS6, MRPS7, MRPS9, MRRF, MRS2, MRTFA, MRTFB,
MRTO4, MS4A12, MS4A13, MS4A14, MS4A18, MS4A2, MS4A3, MS4A4A, MS4A5, MS4A6A, MS4A6E, MS4A7, MS4A8, MSANTD1, MSANTD2, MSANTD3, MSANTD4, MSC, MSGN1, MSH2, MSH3, MSH4, MSH5, MSH6, MSI1,
MSI2, MSL1, MSL2, MSL3, MSLN, MSLNL, MSMB, MSMO1, MSMP, MSN, MSR1, MSRA, MSRB1, MSRB2, MSRB3, MSS51, MST1, MST1R, MSTN, MSTO1, MSX1, MSX2, MT-CO1, MT-CO3, MT-CYB,
MT-ND1, MT-ND2, MT-ND3, MT-ND4, MT-ND4L, MT-ND5, MT-ND6, MT1A, MT1B, MT1E, MT1F, MT1G, MT1H, MT1HL1, MT1M, MT1X, MT2A, MT3, MT4, MTA1, MTA2, MTA3, MTAP, MTARC1, MTARC2,
MTBP, MTCH1, MTCH2, MTCL1, MTCL2, MTCL3, MTCP1, MTDH, MTERF1, MTERF2, MTERF3, MTERF4, MTF1, MTF2, MTFMT, MTFP1, MTFR1, MTFR1L, MTFR2, MTG1, MTG2, MTHFD1, MTHFD1L, MTHFD2, MTHFD2L,
MTHFR, MTHFS, MTHFSD, MTIF2, MTIF3, MTLN, MTM1, MTMR1, MTMR10, MTMR11, MTMR12, MTMR14, MTMR2, MTMR3, MTMR4, MTMR6, MTMR7, MTMR8, MTMR9, MTNAP1, MTNR1A, MTNR1B, MTO1, MTOR, MTPAP,
MTPN, MTR, MTRES1, MTREX, MTRF1, MTRF1L, MTRFR, MTRNR2L1, MTRNR2L12, MTRNR2L13, MTRNR2L5, MTRNR2L8, MTRR, MTSS1, MTSS2, MTTP, MTURN, MTUS1, MTUS2, MTX1, MTX2, MTX3, MUC1, MUC12, MUC13,
MUC15, MUC16, MUC17, MUC19, MUC2, MUC20, MUC3A, MUC4, MUC5AC, MUC5B, MUC6, MUCL1, MUCL3, MUL1, MUS81, MUTYH, MVB12A, MVB12B, MVD, MVK, MVP, MX1, MX2, MXD1, MXD3,
MXD4, MXI1, MXRA5, MXRA7, MXRA8, MYADM, MYADML2, MYB, MYBBP1A, MYBL1, MYBL2, MYBPC1, MYBPC2, MYBPH, MYBPHL, MYC, MYCBP, MYCBP2, MYCBPAP, MYCL, MYCN, MYCT1, MYD88, MYDGF, MYEF2,
MYEOV, MYF5, MYG1, MYH1, MYH10, MYH11, MYH14, MYH3, MYH7, MYH7B, MYH9, MYL10, MYL11, MYL12A, MYL12B, MYL2, MYL3, MYL4, MYL5, MYL6, MYL6B, MYL7, MYL9, MYLIP, MYLK,
MYLK2, MYLK3, MYLK4, MYMK, MYMX, MYNN, MYO10, MYO15A, MYO15B, MYO18A, MYO18B, MYO19, MYO1A, MYO1B, MYO1C, MYO1D, MYO1E, MYO1F, MYO1G, MYO1H, MYO3A, MYO3B, MYO5A, MYO5B, MYO5C,
MYO6, MYO7A, MYO7B, MYO9A, MYO9B, MYOC, MYOCD, MYOCOS, MYOD1, MYOF, MYOG, MYOM1, MYOM2, MYOM3, MYORG, MYOT, MYOZ1, MYOZ3, MYPN, MYPOP, MYRF, MYRFL, MYRIP, MYSM1, MYT1,
MYT1L, MYZAP, MZB1, MZF1, MZT1, MZT2A, MZT2B, N4BP1, N4BP2, N4BP2L1, N4BP2L2, N4BP3, NAA10, NAA11, NAA15, NAA16, NAA20, NAA25, NAA30, NAA35, NAA38, NAA40, NAA50, NAA60, NAA80,
NAAA, NAALAD2, NAALADL1, NAALADL2, NAB1, NAB2, NABP1, NABP2, NACA, NACA2, NACAD, NACC1, NACC2, NADK, NADK2, NADSYN1, NAE1, NAF1, NAGA, NAGK, NAGLU, NAGPA, NAGS, NAIF1, NALCN,
NALF1, NALF2, NAMPT, NANOS1, NANOS2, NANOS3, NANP, NANS, NAP1L1, NAP1L2, NAP1L3, NAP1L4, NAP1L5, NAPA, NAPB, NAPEPLD, NAPG, NAPRT, NAPSA, NARF, NARS1, NARS2, NASP, NAT1, NAT10,
NAT14, NAT16, NAT8, NAT9, NATD1, NAV1, NAV2, NAV3, NAXD, NAXE, NBAS, NBDY, NBEA, NBEAL1, NBEAL2, NBL1, NBN, NBPF1, NBPF11, NBPF12, NBPF14, NBPF15, NBPF19, NBPF26, NBPF3,
NBPF9, NBR1, NCALD, NCAM1, NCAM2, NCAN, NCAPD2, NCAPD3, NCAPG, NCAPG2, NCAPH, NCAPH2, NCBP1, NCBP2, NCBP2AS2, NCBP3, NCCRP1, NCDN, NCEH1, NCF2, NCF4, NCK1, NCK2, NCKAP1, NCKAP1L,
NCKAP5, NCKAP5L, NCKIPSD, NCLN, NCMAP, NCOA1, NCOA2, NCOA3, NCOA4, NCOA5, NCOA6, NCOA7, NCOR1, NCOR2, NCR1, NCR2, NCR3, NCR3LG1, NCS1, NCSTN, NDC1, NDC80, NDE1, NDEL1, NDFIP1,
NDFIP2, NDN, NDNF, NDOR1, NDP, NDRG1, NDRG2, NDRG3, NDRG4, NDST1, NDST2, NDST3, NDST4, NDUFA1, NDUFA10, NDUFA11, NDUFA12, NDUFA13, NDUFA2, NDUFA3, NDUFA5, NDUFA6, NDUFA7, NDUFA8, NDUFA9,
NDUFAB1, NDUFAF1, NDUFAF2, NDUFAF3, NDUFAF4, NDUFAF5, NDUFAF6, NDUFAF7, NDUFAF8, NDUFB1, NDUFB10, NDUFB11, NDUFB2, NDUFB3, NDUFB4, NDUFB5, NDUFB6, NDUFB7, NDUFB8, NDUFB9, NDUFC1, NDUFC2, NDUFC2-KCTD14, NDUFS1, NDUFS2,
NDUFS3, NDUFS4, NDUFS5, NDUFS6, NDUFS7, NDUFS8, NDUFV1, NDUFV2, NDUFV3, NEB, NEBL, NECAB1, NECAB2, NECAB3, NECAP1, NECAP2, NECTIN1, NECTIN2, NECTIN3, NECTIN4, NEDD1, NEDD4, NEDD4L, NEDD8, NEDD8-MDP1,
NEDD9, NEFH, NEFL, NEFM, NEGR1, NEIL1, NEIL2, NEIL3, NEK1, NEK10, NEK11, NEK2, NEK3, NEK4, NEK5, NEK6, NEK7, NEK8, NEK9, NELFA, NELFB, NELFCD, NELFE, NELL1, NELL2,
NEMF, NEMP1, NEMP2, NENF, NEO1, NES, NET1, NETO1, NETO2, NEU1, NEU2, NEU3, NEU4, NEURL1, NEURL1B, NEURL2, NEURL3, NEURL4, NEUROD1, NEUROD2, NEUROD4, NEUROG1, NEUROG2, NEUROG3, NEXMIF,
NEXN, NF1, NF2, NFAM1, NFASC, NFAT5, NFATC1, NFATC2, NFATC2IP, NFATC3, NFATC4, NFE2, NFE2L1, NFE2L2, NFE2L3, NFIA, NFIB, NFIC, NFIL3, NFIX, NFKB1, NFKB2, NFKBIA, NFKBIB, NFKBID,
NFKBIE, NFKBIL1, NFKBIZ, NFRKB, NFS1, NFU1, NFX1, NFXL1, NFYA, NFYB, NFYC, NGB, NGDN, NGEF, NGF, NGFR, NGLY1, NGRN, NHEJ1, NHERF1, NHERF2, NHLH2, NHLRC1, NHLRC2, NHLRC3,
NHLRC4, NHP2, NHS, NHSL1, NHSL2, NHSL3, NIBAN1, NIBAN2, NIBAN3, NICN1, NICOL1, NID1, NID2, NIF3L1, NIFK, NIM1K, NIN, NINJ1, NINJ2, NINL, NIP7, NIPA1, NIPA2, NIPAL1, NIPAL2,
NIPAL3, NIPAL4, NIPBL, NIPSNAP1, NIPSNAP2, NIPSNAP3A, NIPSNAP3B, NISCH, NIT1, NIT2, NKAIN1, NKAIN2, NKAIN3, NKAIN4, NKAP, NKAPD1, NKAPL, NKD1, NKD2, NKG7, NKIRAS1, NKIRAS2, NKPD1, NKRF, NKTR,
NKX1-1, NKX1-2, NKX2-1, NKX2-2, NKX2-3, NKX2-4, NKX2-5, NKX2-6, NKX2-8, NKX3-1, NKX3-2, NKX6-1, NKX6-2, NKX6-3, NLE1, NLGN1, NLGN2, NLGN3, NLGN4X, NLGN4Y, NLK, NLN, NLRC3, NLRC4, NLRC5,
NLRP1, NLRP12, NLRP14, NLRP2, NLRP3, NLRP4, NLRP6, NLRP7, NLRX1, NMB, NMBR, NMD3, NME1, NME2, NME3, NME4, NME5, NME6, NME7, NME9, NMI, NMNAT1, NMNAT2, NMNAT3, NMRAL1,
NMRK1, NMRK2, NMT1, NMT2, NMU, NMUR1, NNAT, NNMT, NNT, NOA1, NOAZFP, NOB1, NOBOX, NOC2L, NOC3L, NOC4L, NOCT, NOD1, NOD2, NODAL, NOG, NOL10, NOL11, NOL12, NOL3,
NOL4, NOL4L, NOL6, NOL7, NOL8, NOL9, NOLC1, NOM1, NOMO1, NOMO2, NOMO3, NONO, NOP10, NOP14, NOP16, NOP2, NOP53, NOP56, NOP58, NOP9, NOPCHAP1, NOS1, NOS1AP, NOS2, NOS3,
NOSIP, NOSTRIN, NOTCH1, NOTCH2, NOTCH2NLA, NOTCH3, NOTCH4, NOTO, NOTUM, NOVA1, NOVA2, NOX3, NOX4, NOX5, NOXA1, NOXO1, NPAP1, NPAS1, NPAS2, NPAS3, NPAS4, NPAT, NPB, NPBWR2, NPC1,
NPC1L1, NPC2, NPDC1, NPEPL1, NPEPPS, NPFF, NPFFR1, NPFFR2, NPHP1, NPHP3, NPHP4, NPHS1, NPHS2, NPIPB2, NPL, NPLOC4, NPM1, NPM2, NPM3, NPNT, NPPA, NPPB, NPPC, NPR1, NPR2,
NPR3, NPRL2, NPRL3, NPTN, NPTX1, NPTX2, NPTXR, NPW, NPY, NPY1R, NPY2R, NPY5R, NQO1, NQO2, NR0B1, NR0B2, NR1D1, NR1D2, NR1H2, NR1H3, NR1H4, NR1I2, NR1I3, NR2C1, NR2C2,
NR2C2AP, NR2E1, NR2E3, NR2F1, NR2F2, NR2F6, NR3C1, NR3C2, NR4A1, NR4A2, NR4A3, NR5A1, NR5A2, NR6A1, NRAP, NRARP, NRAS, NRBF2, NRBP1, NRBP2, NRCAM, NRDC, NRDE2, NREP, NRF1,
NRG1, NRG2, NRG3, NRG4, NRGN, NRIP1, NRIP2, NRIP3, NRK, NRL, NRM, NRN1, NRN1L, NRP1, NRP2, NRROS, NRSN1, NRSN2, NRTN, NRXN1, NRXN2, NRXN3, NSA2, NSD1, NSD2,
NSD3, NSDHL, NSFL1C, NSG1, NSG2, NSL1, NSMAF, NSMCE1, NSMCE2, NSMCE3, NSMCE4A, NSMF, NSRP1, NSUN2, NSUN3, NSUN4, NSUN5, NSUN6, NSUN7, NT5C, NT5C1A, NT5C1B, NT5C2, NT5C3A, NT5C3B,
NT5DC1, NT5DC2, NT5DC3, NT5DC4, NT5E, NT5M, NTAN1, NTAQ1, NTF3, NTF4, NTHL1, NTM, NTMT1, NTN1, NTN3, NTN4, NTN5, NTNG1, NTNG2, NTPCR, NTRK1, NTRK2, NTRK3, NTS, NTSR1,
NTSR2, NUAK1, NUAK2, NUB1, NUBP1, NUBP2, NUBPL, NUCB1, NUCB2, NUCKS1, NUCLEOLIN, NUDC, NUDCD1, NUDCD2, NUDCD3, NUDT1, NUDT10, NUDT11, NUDT12, NUDT13, NUDT14, NUDT15, NUDT16, NUDT16L1, NUDT17,
NUDT18, NUDT19, NUDT2, NUDT21, NUDT22, NUDT3, NUDT4, NUDT4B, NUDT5, NUDT6, NUDT7, NUDT8, NUDT9, NUF2, NUFIP1, NUFIP2, NUMA1, NUMB, NUMBL, NUP107, NUP133, NUP153, NUP155, NUP160, NUP188,
NUP205, NUP210, NUP210L, NUP214, NUP35, NUP37, NUP42, NUP43, NUP50, NUP54, NUP58, NUP62, NUP62CL, NUP85, NUP88, NUP93, NUP98, NUPR1, NUPR2, NUS1, NUSAP1, NUTF2, NUTM1, NVL, NWD1,
NWD2, NXF1, NXF3, NXN, NXNL1, NXNL2, NXPE1, NXPE2, NXPE3, NXPH1, NXPH2, NXPH3, NXPH4, NXT1, NXT2, NYAP1, NYAP2, NYNRIN, NYX, OAF, OARD1, OAS1, OAS2, OAS3, OASL,
OAT, OAZ1, OAZ2, OAZ3, OBI1, OBSCN, OBSCN-AS1, OBSL1, OCA2, OCC1, OCEL1, OCIAD1, OCIAD2, OCLN, OCRL, OCSTAMP, ODAD1, ODAD2, ODAD3, ODAD4, ODAM, ODC1, ODF2, ODF2L, ODF4,
ODR4, OFCC1, OFD1, OGA, OGDH, OGDHL, OGFOD1, OGFOD2, OGFOD3, OGFR, OGFRL1, OGG1, OGN, OGT, OIP5, OIT3, OLA1, OLAH, OLFM1, OLFM2, OLFM3, OLFML1, OLFML2A, OLFML2B, OLFML3,
OLIG1, OLIG2, OLIG3, OLR1, OMA1, OMD, OMG, OMP, ONECUT1, ONECUT2, ONECUT3, OOEP, OOSP1, OOSP2, OOSP4B, OPA1, OPA3, OPCML, OPHN1, OPLAH, OPN1LW, OPN1SW, OPN3, OPN5, OPRD1,
OPRK1, OPRL1, OPRM1, OPRPN, OPTC, OPTN, OR10AD1, OR10G2, OR10G3, OR10G6, OR10G7, OR10H1, OR10J1, OR10J3, OR10P1, OR10Q1, OR10S1, OR10T2, OR10X1, OR11H4, OR11L1, OR13C3, OR13C9, OR13G1, OR14A16,
OR14C36, OR14I1, OR14J1, OR1E1, OR1E2, OR1J1, OR1L3, OR1L8, OR1N2, OR2A14, OR2A2, OR2A5, OR2AG2, OR2AJ1, OR2AK2, OR2AT4, OR2B2, OR2C1, OR2C3, OR2G2, OR2H1, OR2I1, OR2J3, OR2L2, OR2L3,
OR2M2, OR2S2, OR2T33, OR2T4, OR2V1, OR2V2, OR3A1, OR3A2, OR4B1, OR4D2, OR4D5, OR4D6, OR4D9, OR4F15, OR4F6, OR4P4, OR4X2, OR51A2, OR51B2, OR51D1, OR51E1, OR51S1, OR52B2, OR52B4, OR52D1,
OR52E2, OR52E5, OR52I1, OR52K2, OR52N2, OR56A1, OR5B2, OR5BS1, OR5C1, OR5D13, OR5D3, OR5F1, OR5H2, OR5I1, OR5M1, OR5M10, OR5M11, OR5M8, OR6B2, OR6B3, OR6C1, OR6C4, OR6C6, OR6C74, OR6C75,
OR6F1, OR6J1, OR6K2, OR6N2, OR6Q1, OR7A17, OR7A5, OR7C1, OR7G3, OR8B12, OR8D1, OR8H2, OR9A4, OR9G1, ORAI1, ORAI2, ORAI3, ORC1, ORC2, ORC3, ORC4, ORC5, ORC6, ORMDL1, ORMDL2,
ORMDL3, OS9, OSBP, OSBP2, OSBPL10, OSBPL11, OSBPL1A, OSBPL2, OSBPL3, OSBPL5, OSBPL6, OSBPL7, OSBPL8, OSBPL9, OSCAR, OSCP1, OSER1, OSGEP, OSGEPL1, OSGIN1, OSGIN2, OSM, OSMR, OSR1, OSR2,
OST4, OSTC, OSTF1, OSTM1, OTOF, OTOG, OTOGL, OTOP1, OTOP2, OTOP3, OTOR, OTOS, OTP, OTUB1, OTUB2, OTUD1, OTUD3, OTUD4, OTUD5, OTUD6B, OTUD7A, OTUD7B, OTULIN, OTULINL, OTX1,
OTX2, OVCA2, OVCH1, OVGP1, OVOL1, OVOL2, OVOL3, OXA1L, OXCT1, OXCT2, OXER1, OXGR1, OXLD1, OXNAD1, OXR1, OXSM, OXSR1, OXT, OXTR, P2RX1, P2RX2, P2RX3, P2RX4, P2RX5, P2RX6,
P2RX7, P2RY1, P2RY10, P2RY11, P2RY12, P2RY13, P2RY14, P2RY2, P2RY6, P2RY8, P3H1, P3H2, P3H3, P3H4, P3R3URF, P3R3URF-PIK3R3, P4HA1, P4HA2, P4HA3, P4HB, P4HTM, PA2G4, PAAF1, PAAT, PABIR1,
PABIR2, PABIR3, PABPC1, PABPC1L, PABPC3, PABPC4, PABPC4L, PABPC5, PABPN1, PABPN1L, PACC1, PACRG, PACRGL, PACS1, PACS2, PACSIN1, PACSIN2, PACSIN3, PADI1, PADI2, PADI4, PADI6, PAEP, PAF1, PAFAH1B1,
PAFAH1B2, PAFAH1B3, PAFAH2, PAG1, PAGE1, PAGE3, PAGR1, PAH, PAICS, PAIP1, PAIP2, PAIP2B, PAK1, PAK1IP1, PAK2, PAK3, PAK4, PAK5, PAK6, PALB2, PALD1, PALLD, PALM, PALM2AKAP2, PALM3,
PALMD, PALS1, PALS2, PAM, PAM16, PAMR1, PAN2, PAN3, PANK1, PANK2, PANK3, PANK4, PANO1, PANX1, PANX2, PANX3, PAOX, PAPLN, PAPOLA, PAPOLB, PAPOLG, PAPPA, PAPSS1, PAPSS2, PAQR3,
PAQR4, PAQR5, PAQR6, PAQR7, PAQR8, PAQR9, PARD3, PARD3B, PARD6A, PARD6B, PARD6G, PARG, PARK7, PARL, PARM1, PARN, PARP1, PARP10, PARP11, PARP12, PARP14, PARP15, PARP16, PARP2, PARP3,
PARP4, PARP6, PARP8, PARP9, PARPBP, PARS2, PARVA, PARVB, PARVG, PASD1, PASK, PATE2, PATJ, PATL1, PATL2, PATZ1, PAWR, PAX1, PAX2, PAX3, PAX4, PAX5, PAX6, PAX7, PAX8,
PAX9, PAXBP1, PAXIP1, PAXX, PBDC1, PBK, PBLD, PBRM1, PBX1, PBX2, PBX3, PBX4, PBXIP1, PC, PCBD1, PCBD2, PCBP1, PCBP2, PCBP3, PCBP4, PCCA, PCCB, PCDH1, PCDH10, PCDH12,
PCDH15, PCDH17, PCDH18, PCDH19, PCDH20, PCDH7, PCDH8, PCDH9, PCDHA11, PCDHA12, PCDHA13, PCDHA2, PCDHA4, PCDHA7, PCDHA8, PCDHAC1, PCDHAC2, PCDHB10, PCDHB12, PCDHB14, PCDHB15, PCDHB2, PCDHB3, PCDHB4, PCDHB5,
PCDHB6, PCDHB8, PCDHB9, PCDHGA10, PCDHGA11, PCDHGA12, PCDHGA2, PCDHGA3, PCDHGA4, PCDHGA5, PCDHGA6, PCDHGA8, PCDHGA9, PCDHGB1, PCDHGB2, PCDHGB3, PCDHGB4, PCDHGB5, PCDHGB6, PCDHGB7, PCDHGC3, PCDHGC4, PCDHGC5, PCED1A, PCED1B,
PCF11, PCGF1, PCGF2, PCGF3, PCGF5, PCGF6, PCID2, PCIF1, PCK1, PCK2, PCLAF, PCLO, PCM1, PCMT1, PCMTD1, PCMTD2, PCNA, PCNP, PCNT, PCNX1, PCNX2, PCNX3, PCNX4, PCOLCE, PCOLCE2,
PCP2, PCP4, PCP4L1, PCSK1, PCSK1N, PCSK2, PCSK4, PCSK5, PCSK6, PCSK7, PCSK9, PCTP, PCYOX1, PCYOX1L, PCYT1A, PCYT1B, PCYT2, PDAP1, PDC, PDCD1, PDCD10, PDCD11, PDCD1LG2, PDCD2, PDCD2L,
PDCD4, PDCD5, PDCD6, PDCD6IP, PDCD7, PDCL, PDCL2, PDCL3, PDE10A, PDE11A, PDE12, PDE1A, PDE1B, PDE1C, PDE2A, PDE3A, PDE3B, PDE4A, PDE4B, PDE4C, PDE4D, PDE4DIP, PDE5A, PDE6A, PDE6B,
PDE6C, PDE6D, PDE6G, PDE6H, PDE7A, PDE7B, PDE8A, PDE8B, PDE9A, PDF, PDGFA, PDGFB, PDGFC, PDGFD, PDGFRA, PDGFRB, PDGFRL, PDHA1, PDHA2, PDHB, PDHX, PDIA2, PDIA3, PDIA4, PDIA5,
PDIA6, PDIK1L, PDK1, PDK2, PDK3, PDK4, PDLIM1, PDLIM2, PDLIM3, PDLIM4, PDLIM5, PDLIM7, PDP1, PDP2, PDPK1, PDPN, PDPR, PDRG1, PDS5A, PDS5B, PDSS1, PDSS2, PDX1, PDXDC1, PDXK,
PDXP, PDYN, PDZD11, PDZD2, PDZD4, PDZD7, PDZD8, PDZD9, PDZK1, PDZK1IP1, PDZRN3, PDZRN4, PEA15, PEAK1, PEAK3, PEAR1, PEBP1, PEBP4, PECAM1, PECR, PEDS1, PEDS1-UBE2V1, PEF1, PEG10, PEG3
